# Cholangiocyte, Liver

Organism: Homo sapiens
Source: CellMarker 2.0
Tissue: Liver
Condition: normal

Marker genes (11):
- ACE2 (angiotensin converting enzyme 2): experiment (PMID 32968798)
- CFTR (CF transmembrane conductance regulator): experiment (PMID 33602855)
- ELF3 (E74 like ETS transcription factor 3): experiment (PMID 33619773)
- EPCAM (epithelial cell adhesion molecule): experiment (PMID 32473193)
- FXYD2 (FXYD domain containing ion transport regulator 2): experiment (PMID 33619773)
- GGT1 (gamma-glutamyltransferase 1): reported as GGT; experiment (PMID 33602855)
- HNF1B (HNF1 homeobox B): experiment (PMID 33602855)
- KRT19 (keratin 19): experiment (PMID 33602855)
- KRT7 (keratin 7): experiment (PMID 32473193, 33602855)
- LCN2 (lipocalin 2): experiment (PMID 33619773)
- SOX9 (SRY-box transcription factor 9): experiment (PMID 33602855)

Cell Ontology: CL:1000488
Papers: Single cell RNA sequencing analysis did not predict hepatocyte infection by SARS-CoV-2. Journal of hepatology 2020 (PMID 32473193) | Unveiling COVID-19-associated organ-specific cell types and cell-specific pathway cascade. Briefings in bioinformatics 2020 (PMID 32968798) | Cholangiocyte organoids can repair bile ducts after transplantation in the human liver. Science (New York, N.Y.) 2021 (PMID 33602855) | Gene Deconvolution Reveals Aberrant Liver Regeneration and Immune Cell Infiltration in Alcohol-Associated Hepatitis. Hepatology (Baltimore, Md.) 2021 (PMID 33619773)
